# GOBP_PROTEIN_DNA_COMPLEX_DISASSEMBLY

Organism: Homo sapiens
Source: MSigDB 2026.2.Hs, GO biological process

protein-DNA complex disassembly

Members (17):
GRWD1, SET, NFE2, SMARCE1, ATAD2, SSRP1, H2AC25, RPL23, FIGNL1, HMGA1, SUPT16H, TNP1, MYC, H2BC1, ATAD2B, FIRRM, MPO

Exact source: GO:0032986
